Organism: Rattus norvegicus
Source: miEAA, miRWalk GO mature

microRNAs (7):
- rno-miR-124-3p
- rno-miR-133b-3p
- rno-miR-29b-3p
- rno-miR-30c-5p
- rno-miR-221-3p
- rno-miR-133a-3p
- rno-miR-222-3p

microRNA set: GO0007160 cell matrix adhesion
